Gene list: diarrhoea
Species: Homo sapiens
Database: Harmonizome dataset GeneRIF Biological Term Annotations
Set type: biological term
Association: gene-biological term associations from literature-supported statements describing functions of genes
Measurement: association by literature curation

Genes (10):
CDC42, CFTR, CHGA, DGAT1, NXPH1, S100A8, SLC26A3, SLC6A4, SLC9A3, UGT1A1
